Organism: Homo sapiens
Source: Harmonizome dataset GO Biological Process Annotations 2015
Set type: biological process

Genes (8):
- MBD4 (methyl-CpG binding domain 4, DNA glycosylase)
- MPG (N-methylpurine DNA glycosylase)
- MUTYH (mutY DNA glycosylase)
- NTHL1 (nth like DNA glycosylase 1)
- OGG1 (8-oxoguanine DNA glycosylase)
- SMUG1 (single-strand-selective monofunctional uracil-DNA glycosylase 1)
- TDG (thymine DNA glycosylase)
- UNG (uracil DNA glycosylase)

Gene set: base-excision repair, ap site formation
The formation of an AP site, a deoxyribose sugar with a missing base, by DNA glycosylase which recognizes an altered base in DNA and catalyzes its hydrolytic removal. This sugar phosphate is the substrate recognized by the AP endonuclease, which cuts the DNA phosphodiester backbone at the 5' side of the altered site to leave a gap which is subsequently repaired. (Gene Ontology, GO_0006285)
Link: http://amigo.geneontology.org/amigo/term/GO:0006285
